Uric Acid
Homo sapiens, Harmonizome dataset CTD Gene-Chemical Interactions

An oxopurine that is the final oxidation product of purine metabolism. (Chemical Entities of Biological Interest Ontology, CHEBI_27226)

Link: http://ctdbase.org/detail.go?type=chem&acc=D014527
Set type: chemical
Association: gene-chemical associations by manual literature curation
Measurement: association by literature curation

Genes (50):
TMEM171 TRIM46 NLRP3 TNF UOX CTSB SLC22A12 ABCC4 SLC2A9 SLC22A20P CCL2 IL1B BAZ1B SLC17A3 A1CF PML IGF1R SOD2 SOD1 CASP1 ATXN2 RELA UBE2Q2 GSTT1 SFMBT1
VEGFA PRDX1 ATR NOS3 SLC22A6 PON1 CP NFAT5 INHBB HLF STC1 MAPK3 XDH HNF4G H2AX ALDH16A1 CAT SLC22A8 SLC22A11 MAPK1 ITPR1 PYCARD MAF PRKAG2 B3GNT4
